Organism: Homo sapiens
Source: Rat Genome Database disease ontology annotations
Evidence codes: EXP inferred from experiment; IAGP association of genotype and phenotype; ISO sequence orthology

Genes annotated directly (13):
- IL1B (interleukin 1 beta): ISO PMID:16006567
- NGB (neuroglobin): ISO PMID:19842562
- COL5A2 (collagen type V alpha 2 chain): IAGP from ClinVar PMID:25741868
- IL1RN (interleukin 1 receptor antagonist): ISO PMID:15020061
- ABCB1 (ATP binding cassette subfamily B member 1): ISO PMID:12746221
- MBP (myelin basic protein): ISO PMID:23245577
- TNF (tumor necrosis factor): ISO PMID:16006567
- ANXA1 (annexin A1): ISO PMID:22964301
- RELA (RELA proto-oncogene, NF-kB subunit): ISO PMID:16006567
- CXCL10 (C-X-C motif chemokine ligand 10): ISO PMID:18405324
- FCER2 (Fc epsilon receptor II): EXP from CTD PMID:11500085
- NFKBIA (NFKB inhibitor alpha): ISO PMID:16006567
- SYF2 (SYF2 pre-mRNA splicing factor): ISO PMID:24301298

Further genes annotated to more specific terms (78):
ACE ADRB2 AIF1 APOE APP AQP4 BACE1 BECN1 CALCA CALCR CAMK2N1 CCR1 CCR2 CCR5 CD274 CD40 CD40LG CD68 CDK5 CNP COL4A1 CX3CR1 CXCL8 DBR1 DOCK8
E2F1 FCGR3A FCGR3B FLNA GDNF IDO1 IFIH1 IFNL1 IL33 IL33R INA IRF3 IRF5 ITGAM KIR3DS1 LCN2 LTA MAVS MFN1 MMP2 MMP9 NDUFA8 NEFH NEFL OLIG2
OPRM1 PALB2 PDCD1 PLAT RFC1 RIGI RIPK3 RNASEL RNH1 S100B SELP SH2D1A SLC13A3 SNORA31 STAT4 STING1 TBK1 TCF20 TICAM1 TLR2 TLR3 TLR4 TLR9 TRAF3 TREM2
TYROBP UNC93B1 VWF

Disease: encephalitis
A brain disease that is characterized as an acute inflammation of the brain with flu-like symptoms.
Identifier: DOID:9588
Synonyms: brain inflammation; Rasmussen's Syndrome; Rasmussen encephalitis; Rasmussen syndrome
Parent terms: is a Inflammation; is a brain disease
Child terms with annotated genes: limbic encephalitis (1); meningoencephalitis (8); Anti-N-Methyl-D-Aspartate Receptor Encephalitis (2); ENCEPHALITIS, ACUTE, INFECTION (VIRAL)-INDUCED, 11 (1); Infectious Encephalitis (66); encephalitis, acute, infection-induced, 12 (1)
